Organism: Mus musculus
Source: Gene Ontology annotations
Aspect: molecular function
Evidence codes: IEA electronic annotation; ISO sequence orthology; ISS sequence or structural similarity

Genes annotated directly (1):
- Fhit (fragile histidine triad gene): enables, IEA; ISS; ISO

GO term: adenylylsulfate-ammonia adenylyltransferase activity
Catalysis of the reaction: 5'-adenylyl sulfate + NH4 = adenosine 5'-phosphoramidate + 2 H+ + sulfate.
Identifier: GO:0047352
Synonyms: adenylylsulphate-ammonia adenylyltransferase activity
Parent terms: is a adenylyltransferase activity
